Organism: Saccharomyces cerevisiae S288C
Source: Alliance of Genome Resources disease annotations
Evidence codes: IEA electronic annotation

Associated genes (4):
- SSA1 (Hsp70 family ATPase SSA1): implicated via orthology, IEA based on HSPA1A (Hsa)
- SSA4 (Hsp70 family chaperone SSA4): implicated via orthology, IEA based on HSPA1A (Hsa)
- SSA3 (Hsp70 family ATPase SSA3): implicated via orthology, IEA based on HSPA1A (Hsa)
- SSA2 (Hsp70 family chaperone SSA2): implicated via orthology, IEA based on HSPA1A (Hsa)

Disease: paranoid schizophrenia
A schizophrenia characterized by delusions or auditory hallucinations of persecution or being plotted against without thought disorder, disorganized behavior, or affective flattening.
Identifier: DOID:1229
Synonyms: chronic paranoid schizophrenia; paranoid schizophrenias; paranoid type schizophrenia; paranoid type schizophrenia subchronic state; paraphrenia - late; paraphrenic schizophrenia
Parent terms: is a schizophrenia
